regulation of cytokine activity
Homo sapiens, Gene Ontology annotations

Any process that modulates the rate, frequency or extent of the activity of a molecule that controls the survival, growth, differentiation and effector function of tissues and cells.

Identifier: GO:0060300
Parent terms: is a regulation of signaling receptor activity
Child terms with annotated genes: negative regulation of cytokine activity (4); regulation of chemokine activity (2)
Aspect: biological process
Evidence codes: ISS sequence or structural similarity

Genes annotated directly (1):
- GREM2 (gremlin 2, DAN family BMP antagonist): involved in, ISS

Further genes annotated to more specific terms (6):
CCRL2 IL10 IL11 IL11RA IL6ST RARRES2
